microRNA set: GO0003016 respiratory system process
Species: Homo sapiens
Database: miEAA, miRWalk GO mature

microRNAs (20):
hsa-miR-130a-3p hsa-miR-340-5p hsa-miR-19a-3p hsa-miR-19b-3p hsa-miR-335-5p hsa-miR-484 hsa-miR-374b-5p hsa-miR-148b-3p hsa-miR-15b-5p hsa-miR-320a-3p hsa-miR-92a-3p hsa-miR-18a-5p hsa-miR-183-5p hsa-miR-196a-5p hsa-miR-26b-5p hsa-miR-98-5p hsa-miR-130b-3p hsa-miR-769-3p hsa-let-7e-5p hsa-miR-124-3p
